Rabbit hemorrhagic disease virus-V351: curated Gene Ontology annotations
Source: UniProt-GOA
Evidence codes: EXP inferred from experiment; ISS sequence or structural similarity

host cell cytoplasm (cellular component, GO:0030430)
- ORF1 (Genome polyprotein): located in, EXP PMID:26071926

ribonucleoside triphosphate phosphatase activity (molecular function, GO:0017111)
- ORF1: enables, ISS
